Set: Anterior cingulate area, ventral part, layer 1
Species: Mus musculus (genes given as human orthologs)
Database: Harmonizome dataset Allen Brain Atlas Adult Mouse Brain Tissue Gene Expression Profiles
Set type: tissue
Association: gene-tissue associations by differential expression of gene across tissues
Measurement: gene expression by in situ hybridization

High expression (1051):
NUDT18, ASB1, USF2, SPG7, CSRNP3, TRIM32, NCBP2, GFRA2, KIFBP, UBE2D3, NCEH1, H2AC15, SPOCK1, SUN1, TPPP, RIMBP2, POLR1D, SYNGR1, ADIPOQ, MDM4, KLHL18, MMRN1, RAB3A, MTMR6, GNL1,
ARL16, TIMMDC1, CD72, COG3, WEE1, FOSB, TPD52, KBTBD12, NLGN1, TMEM74, ZMYM2, OR4E2, CHN1, DDIT3, CREBBP, CRKL, TRIB1, HPRT1, ANKRD39, LIN37, CDIPT, NLN, PSMB4, DNAJB14, ARL14,
ZNF365, PDAP1, HSPBP1, NR1H4, DDX3Y, MCOLN1, YIPF1, LACTB2, DHX16, GABPA, ATP6V0E2, C11orf87, RALGAPB, ARFGAP2, SLC11A1, NCKAP1, SLC3A2, C11orf58, ING2, SMYD1, DDX50, NOS3, HIGD1C, DNAJC14, TIMM13,
SPRED1, KIF21B, FAM234B, BBOF1, RAPGEF5, HSPA4, DNM1, PLPP7, DDX46, FXYD7, MTMR12, CCDC125, RAD18, HEPHL1, TLK1, AMD1, SKIC8, VPS33A, B3GALT1, IER5L, TCTN2, DUSP7, ATAD1, DNAI1, MAPK1,
SSPN, LZTR1, GNL2, SMYD3, LOC728637, GPAT4, NOTO, WDR83, DECR2, SIRT7, FABP3, SECISBP2, COPZ1, FBXW7, CCDC28A, DAXX, LEP, MTARC2, SULF2, SF3B2, ARHGAP1, RAB11FIP3, LY6D, HS1BP3, PPWD1,
DHX36, KCNH7, DOK7, RGS9BP, RAB6B, PCDHGA6, MSL3, RBM45, KPNB1, APBA2, PTPRK, RAB20, CDK17, PJA1, HIVEP2, CXXC4, USP15, RNF114, LDLRAD4, PLA2G4E, SUSD2, MMP17, SERINC4, CREG2, CDK2AP2,
ADCY2, ST3GAL5, BRSK2, CUEDC1, SULT2B1, PHF5A, SAR1A, RAPGEFL1, KIF4A, PPP1R12A, TIPE1, WIPF2, NEU1, RTF1, TNRC6B, GSK3B, MTF2, ATL1, ADAM15, DIS3L2, MMD, SENP6, LSM12, EPOP, GRM3,
ZFAND3, JADE2, GPR26, SPRED3, MRPL50, ARL6IP5, YBX3, LRCOL1, BAK1, SERPINF2, IFRD1, LOXL4, EPHX4, SPECC1L, KIF24, NEUROG2, S100A6, SQLE, MRPL38, KLHL34, TFAM, EPOR, TSPAN7, RAD23B, FBXL8,
XKR6, FARP1, SLC38A5, VPS4B, KCNJ3, MLF2, ZNF502, NUDT3, GCAT, EMC2, DAPP1, LHFPL4, TWF2, RPL15, RIC1, GATA1, VAPA, P2RX1, HIPK3, NDUFB9, ANGPTL3, OSBPL3, CDK10, CSNK2A2, SCGB3A1,
CPED1, ARC, ARMC2, IL1A, C6orf62, SPIRE1, WBP11, LIPF, IQCE, MED28, OLFM1, YY1, MEGF9, C4orf46, POLR2F, ADRA1D, IL40, SIRPB1, SLC19A3, DUSP6, ZNF778, GPATCH2L, PRDM1, PRDM15, NOL4,
NLRC3, PSMD11, PRR14, URM1, EIF2S2, FGF4, LRRK1, SERTAD2, ACMSD, NXPE4, OGFOD2, UBE2D1, VPS26B, JAGN1, TAGAP, NR2C2, CCDC27, NIPSNAP1, LRRC71, IGSF8, GABRR1, NPNT, RCN3, MAN2A1, PSME4,
RIPK2, PPP1R11, NAA15, HAPLN2, RPAP3, PSMB6, MAF1, KLHL22, CSPP1, IL10, U2SURP, FCHO1, GSTM1, HEY1, RIC8A, CNOT8, UBE2E3, FAM216A, TRUB2, RLIM, OTOS, METRNL, EXOC3L4, TBR1, WIPI2,
GLT8D2, BORCS5, PLCG1, YEATS4, SHC4, CIB3, TAS2R13, SMIM24, ITPA, PGBDF, C1orf50, PSMB11, FAM117B, CSPG5, MORN5, ANKRD33B, AICDA, MXD1, HIVEP3, TRAPPC12, GABBR1, GPBP1, ENOPH1, CYRIB, ZPBP,
BCL11A, FEZ1, TAS2R10, PIP5K1A, PLAC8, MAPK8IP3, GPAT3, SLC37A2, MARK2, FBXL3, TMEM196, PSMD2, PNPLA5, MLYCD, CYB5R4, FAM220A, GRAMD2A, TM4SF5, LTBP1, ARFGEF3, VPS26A, PLXNA2, SMCO2, MAPRE3, SH2D6,
MARCHF3, CD36, SLC9B1, DCTN3, NIT1, RUBCN, EMSY, MRPL30, KIAA1549L, UBTD2, S100A8, DENND1A, ABRACL, CYB5D2, LAMC2, B3GNT1, CHD1, PI4K2B, MYO15A, NASP, EIF2S1, PRR23A, KMT2E, FLNC, BECN1,
RAC1, HIP1R, MEI4, CHSY3, PHETA2, ALDH1A3, TICAM2, DPP7, BTN2A2, FITM1, CDK13, KIAA0040, ARHGEF25, C19orf53, TICRR, IDS, MRPS34, FST, CYP2C9, CENPK, TSPAN5, TMEM232, DERL2, MTMR4, MIDN,
TBPL2, RNFT1, SLC45A2, TDRD6, PRP4K, RORC, SPATA31G1, WHR1, KLHL20, NDUFA12, PMPCA, RMC1, SIX6, NXPH2, MIER1, LEO1, GULP1, LOC101929327, NHP2, PTGER3, EGR1, PHYH, NAA25, USPL1, GIT1,
STX1B, BPIFB4, OAZ1, DCTN2, ZFP36L2, RGS13, EFNA4, S100A3, WDR54, USP43, SPACA1, CFAP299, LRRC73, PJVK, AFAP1L1, KRT36, TFR2, CDC50A, GRXCR1, STX7, R3HDML, SCN2A, CAPN5, PDE4DIP, GTPBP2,
LAMA4, UTP4, SERPINI1, ZC3H11A, CENPM, MGST3, NGEF, SLC7A7, MAT2B, INTS8, GLT6D1, KDM5B, MOB3A, UBE2O, HINT3, NOXRED1, NMRK2, ADCK1, LZTS3, MEMO1, KAT14, PYGM, KIF11, ARAP2, RNASE9,
WDR47, GRM2, SLC71A1, ENTREP2, ZBTB7B, CD109, SLC25A29, HEG1, TAPT1, ARID5A, ITGAD, NFKBIL1, PIM3, SPATA46, SEC11A, KCNT2, CLIC1, BICD2, NSF, MTPAP, FGFBP1, FAM151B, BRAP, HKDC1, PPP4R2,
WDFY4, C5orf46, FAR1, DKKL1, RBPJ, ALPK1, ATG9B, NDC1, TTYH3, IL6, OR10C1, COX7B, NDST3, DNMT3L, PEX3, AGMO, ACTN2, FABP6, MELK, SS18, IGSF9B, CEP295, OXLD1, PLA2G1B, BRICD5,
PTCHD1, RGS18, NLRP12, KIAA0232, NAPA, CABP5, BCOR, TECRL, PJA2, AMBP, WDR48, MCAT, GSPT2, DNAJC17, LCN2, FIGLA, CHEK2, PITPNM2, FIS1, FMN2, PRDM6, MLLT6, CNOT11, C4orf36, SLC25A14,
CALHM5, CAMK1G, LDB2, UBAP2, RTP2, ZNF697, MYH10, RNF7, AP1S3, RBM15, HIVEP1, MRPL57, TBCE, CNTN3, MTPN, LOC646862, GNA14, RLN1, PIR, SSU72, UBA2, FCER1A, PDZRN3, OR5I1, TTLL10,
GON4L, FBXL14, SMARCA4, TNNC1, IRAG2, CD34, LCN9, PBLD, LRTM1, BNIP1, TEX30, PIP4K2A, TMEM64, ADAP1, LRP4, ZNF426, TTC19, SUMO1, SSUH2, CKAP5, WNK2, PRKACB, ZNF366, NMNAT1, USP28,
DYNLRB1, INTS13, DMGDH, NHLRC3, TBC1D24, LDHC, UGT2A1, ATG12, USP51, GUCY1A2, PIGG, CCDC71L, R3HDM4, ZFYVE26, TAF9, WDR45, DARS2, UQCR11, ELP1, ANKRD1, FBXO25, TOM1L1, UBE2M, LTBP4, NRN1,
TES, ZBTB1, WDR26, GML, UQCRC2, MKRN2OS, NFKB2, PDIA6, PLCB1, TBX4, KLF4, PPP1R3D, PRKAR1B, RNF8, CTDP1, ZNF385B, NEURL2, MYO1H, DIO1, DOK1, SLC39A1, BLTP1, RPL27A, PPRC1, OTC,
POLR1C, PDS5A, TMOD1, EPHB6, SLC61A1, INTS15, SOX9, DNAJA3, RINT1, CATSPERZ, SPEF2, RNASEK, C1orf52, CLEC1A, SUPT6H, JMJD1C, OSBP, SLC35A5, CNTROB, FHL2, MLLT3, FRRS1L, BBLN, LSM11, MPST,
METTL1, DDX42, TNFRSF13C, TTYH1, LACC1, ZNF473, PSMD8, DCTN6, PTPN14, UBE4A, SMAD2, MZF1, SYAP1, MAMSTR, GRB2, ANG, SLC35E2B, AP1M2, CSN2, SNW1, SEPTIN9, PHKA2, DYDC2, DYRK2, NDUFB6,
H4C16, AIFM3, NR4A1, BOD1, CKLF, KIAA1191, CASP16P, POLR2C, PTEN, SLC25A53, ELP2, CTRB2, NABP1, SATB2, DTX2, KIFC2, CARNMT1, PCSK5, DKK3, POU4F3, VPS8, CAB39, KCNA2, ZNF341, HK3,
SHC1, OR4B1, OBP2B, MRGPRX4, CAP2, CEP89, CDH11, CHRNA9, GEN1, SARS2, PLS1, CCNYL1, ETFBKMT, RNF144A, KCNH3, STRAP, GPR19, DDIAS, EPHB4, OPCML, POP5, GLYR1, CIB2, CCNB3, REC114,
NDUFS4, APBB1, AMZ2, RPH3A, SELENOV, CNGA1, ATF6, TNIK, MMGT1, KCNJ11, PCDHA12, CPXM2, CHCHD2, PDPK1, LMTK2, DENND4C, IL17RE, DNASE1, IFITM5, BMF, CDK11A, TMC2, DDR2, XRN2, IQCF5,
MTHFS, CACNA1S, EIF3I, ELL2, LTK, PPP1CA, ABHD8, ERCC6L, DEDD, PM20D2, FOXC1, PRSS45P, GPR33, INTS10, FXR2, ABCA12, ADRA2C, UAP1, WFDC1, LIPG, STK32C, SNX4, TRAPPC1, EEPD1, XBP1,
MGAT4B, KRAS, EIF1AD, LTAP1, FBXW4, RAB11FIP4, C10orf88, PCDHGA7, RAB26, LDB1, OR7C2, MFAP5, HNRNPH3, RAN, MATN2, NUDT19, C2CD4C, CTSA, FANCC, NOTCH4, MRPL11, STEAP3, DNAH8, KCNB2, SYT16,
ZNF205, ECT2, NUBP2, DCTN4, LANCL2, BRD10, KCTD20, CEMIP, ATP5MK, USP37, NPC1L1, ZNF3, FBRSL1, IRAK1BP1, IL36B, TM9SF3, NBEA, AGL, IDH3A, ZMYND15, LY9, HSP90AB1, CIAO2A, MRAS, PPT1,
JAK3, GTSF1L, VPS36, PAK6, SPIN4, C2orf69, TERF1, MIER2, RIOX1, PACSIN3, ROCK2, TUBAL3, FIRRM, GMEB2, TBC1D21, METTL8, RNF166, SIDT1, DNAJC21, GNL3, KISS1R, RAB5IF, UNC45A, MRO, MMP14,
KIF16B, COL4A4, NT5E, TMEM52, PSD4, GKN1, TMEM119, CABIN1, PDCD6, TOX, NXT1, DYNLT3, RAB3GAP1, PPP3R2, MUSTN1, RAB1A, CST6, FPR2, CACNB4, PAPOLG, CHAC1, NPAS2, NDUFA1, RPS10, CNOT6,
NUP188, KDM5C, SAMD12, ZNF436, PKNOX2, KLF15, NLGN3, ITCH, SH3GLB2, FAM131B, PISD, BRINP2, MPRIP, THY1, OTOA, DTD2, PCDHA11, HCFC2, UMPS, SMIM7, POLB, EGR2, NCOA5, GRM7, GPRC6A,
SORT1, STX1A, AFF1, NCAPD3, USP14, IRS2, FOXK2, SFT2D1, KCNG2, GALNT7, CD300C, BAP1, ANKS6, PSMB10, IVNS1ABP, ATP6V1A, ACTR6, C1D, RTN4RL2, LRRC19, SLC44A5, FBXO4, OXA1L, CCR9, TSNAX,
SMPD3, DLST, ZNF91, UBR3, BTAF1, COL4A5, UGGT2, C5AR2, UPF3A, FOXA3, KLHDC1, PEX11A, CERCAM, PRSS57, ORAI1, FAM90A1, STAU2, CDX2, ITPKA, NPLOC4, SH3YL1, RHOBTB2, PAX7, GARNL3, ZNF627,
RPRD2, CAPN13, SP8, CCDC89, PRND, LEMD3, WDR17, FGF17, TMEM40, PCDHA6, DYNLL1, FGF5, BLOC1S3, TINAG, TBC1D13, VPS45, PTER, OR13J1, SRPX2, LINGO2, NHLH1, HMGCR, LOC100505767, RGS4, FXN,
EFHB, KAT2A, ZNF266, PSRC1, CDK5R2, MFAP3, OSR2, CLEC18B, PMEPA1, PLOD2, POP1, GAL3ST3, OAS2, MRPL4, SUCLG1, OR6S1, APOOL, VPS54, LRRC8B, NUDT15, BCORL1, CRISPLD2, CLCN2, ANXA11, APLP1,
DCBLD2, ASB12, SFRP4, CXorf65, GRK5, FCN1, FRMPD4, AMN, HACE1, DMBX1, DIO2, TEDDM1, EIF1AY, AFDN, MMP21, SKAP2, EXOC5, NCOR1, CCDC66, BPIFA2, CCT6B, NOS2, NAGLU, CEACAM20, CALHM6,
HECW2

Low expression (545):
IGF2BP2, CDHR1, DSP, PKP1, STAT5B, ALKBH5, SPRY1, CACHD1, TRIM55, DMRT3, TMC5, AMER1, RNF207, DCPH1, TLL1, CHDH, GMIP, ZFP92, ZSWIM9, CNPY1, SSBP1, FGL2, NDUFA2, TYW1, RERE,
SPMIP3, CD226, RREB1, PCTP, PCP2, SASH3, MS4A5, MPI, P2RY2, HSD3B2, TMEM150B, MICOS10, FLYWCH2, SERPINA5, ZNF449, RPS13, SHKBP1, LGALS4, KCNA7, AIF1L, PSKH1, SALL1, CARNS1, C5, HIPK4,
ADAMTSL4, TWF1, PRKCSH, KRT15, ESCO2, PEG10, SARNP, RAB7A, MUCL3, CCNA2, CLDN10, CLDN23, CCDC157, MAP7D3, CCPG1, MYO1G, ABCA1, SKAP1, CPA1, PLA2G4D, FGD5, C8orf82, TFAP2B, GJA3, KRT76,
DPPA5, RXFP4, SLITRK6, NDST4, FGB, RNF208, REM1, SFPQ, RPL37, AKAP14, CCDC82, ETV3, DELE1, SMARCAL1, PIK3R4, DIS3L, FKBP14, STAC2, GREB1, DMC1, IRGM, MYH14, TMEM61, PRRG4, FETUB,
C1QTNF6, C3, TNNT3, UBP1, NFIA, ZDHHC12, SUSD1, SLC25A27, PSMD10, MAP4K4, AGA, ARMH3, SPIRE2, NUTF2, NKPD1, CELSR1, H1-2, TAS2R39, TMC3, ADGRG2, ATP4A, GK, PHF10, PDZK1IP1, DUSP13B,
CFAP119, ARL6IP6, SLC25A36, HBP1, HOXC11, SNUPN, DSE, H2BC10, MYBPH, BRS3, KRT13, TRIM26, TLN2, LRRC52, RELB, ARHGAP22, EIF3A, CANT1, SCARA5, PGLYRP2, SPINK5, GAL3ST4, SPON2, SNCG, FSHB,
CDC25A, LAMA1, CAPN9, RFX7, ZNF174, SMO, GGNBP2, OAZ2, SAR1B, BORA, C1orf198, LUC7L2, WDR5B, BHMT2, INPP4B, DCDC2, NOX3, CEP162, ARHGAP24, TUT4, BIRC7, PLA2G5, HYAL2, IGF2BP3, HIBCH,
OGDH, NIF3L1, TOPBP1, IMMP2L, LYRM9, CPVL, FOXD2, RPS27A, MTUS1, SLC7A6OS, LRCH4, SAXO1, NAGA, GHSR, MRPL39, UTS2R, RETREG2, SPRR3, LEMD2, NPFFR2, LIG1, LHX4, ECE1, ANKRD9, LNPEP,
TIMM50, POU2AF2, MOAP1, ISL1, ISL2, BAMBI, PMS1, LOX, PLK1, NRSN2, UBE2R2, SERPINA9, ROMO1, FOXJ3, FN1, CFAP126, OAS1, TMEM120B, SLFNL1, SLC31A2, PGD, OR51T1, C9orf50, HP1BP3, CD93,
MYBBP1A, SYNGR4, GDF1, C6orf118, EPS15L1, ZNF638, DNM3, GNG13, SPMIP9, DEPP1, NKAIN1, NOD2, UBLCP1, WDR31, TCF21, GDPD2, ITIH2, ADRB2, WDR18, S100A9, TAPBP, UTS2B, TXK, TEKT1, PIK3CG,
NR1H3, LCP1, CD70, RGS1, ITGB6, PAOX, AAAS, ATP2A3, EAF1, A1CF, DBI, BUB1B, PELI3, HIF1A, EIF2AK4, DISP2, RRN3, JHY, EVA1A, DBNL, RBM47, KANK4, TMCO4, ACOT4, RAD9B,
WNT4, CRISP2, MYLK4, CDCA8, PTK6, MRPL33, S1PR4, TTC21B, SARS1, AFG3L2, SUN5, NXPE2, AP4B1, PRXL2A, MAST2, SOX21, CIMAP1D, LIPE, IL21, FAM149B1, SPINT4, VPS37B, GPX1, CA14, CDH23,
NFE2L1, YIPF6, RARRES2, FAU, POMC, GMPR2, PCOLCE2, ZBP1, PHOX2B, HSDL1, ART4, ETFRF1, C1orf116, LAMP1, NLRX1, TRIB3, DYNLRB2, MEAF6, GNGT2, TFB1M, GPR45, ARHGAP30, PHC3, ZNF750, TRH,
GALK1, DNLZ, CPSF3, PDCD11, TMCC3, PALLD, RPL35A, NSL1, SLC16A14, ATP5PO, MMP19, KIZ, TMEM43, STK38L, STARD9, TIMP4, LOC100652824, IFNG, TMEM37, MAP1B, UPP1, ADISSP, UBQLN1, ZNF35, CYP4A22,
CD8B, KCTD18, MYF5, C6orf136, EAF2, RALGPS2, DRD5, IL1B, MRPL51, CFTR, ACSL6, CDH1, KRT80, SEBOX, CA7, FAM234A, BRAT1, IRAK4, EGF, UBE2C, TCF23, NEU3, CABP4, MAP2, ZNF275,
PHOSPHO2, TAP1, LY86, BZW2, KIFC1, ZNF777, TRIM68, PCBD2, SPNS3, MED31, CDKL3, SLC5A6, SUMO3, THG1L, STAT2, TCF19, CPLX1, KRTAP13-2, AKAP3, ZNF202, ERCC6L2, TTLL12, CD200R1, ALKBH2, IRF7,
ICOS, HMOX1, FKBP15, NDUFA5, CFAP107, ACADS, FBLN1, TBC1D16, BPHL, CTBS, WDR62, COLEC11, GALR1, TBX15, GNG5, BOLA3, SLC22A8, TMEM100, NXPH4, GCKR, PSPN, HUWE1, WNK1, FIMP1, RXRB,
COXFA4L3, SPG11, ALDOA, CROT, NOTCH3, PLAT, HSPA13, CD22, ANKAR, LIPI, GPR68, THTPA, TNC, TMC6, TPPP2, NTS, NELFB, PLD1, GPX7, NUMA1, ANGPTL1, LAMTOR1, PTAFR, PAX8, B3GNT4,
CNNM3, POC5, MCTS1, RAB30, CACNG5, ADGRV1, CCT2, ATP12A, S1PR2, SLC38A11, ZSCAN22, PAPPA, LENEP, GSTO1, GFY, HNF1A, BID, ZNF267, CYB5R2, SLC12A7, ANKS4B, COMMD5, FASTKD4, PRR15, MEX3A,
RNASEH2C, NEDD1, GPN3, RANBP10, GARIN1B, FASLG, ACKR5, SLC26A6, SEMA3F, NINJ2, FITM2, GAP43, TRIM25, SIL1, ANO6, CLN6, CCDC148, CAND2, PRUNE2, PSMB9, TBX19, SRPK1, GAS6, CSK, EIF4G1,
METTL6, TM9SF2, FBP1, CHMP2A, TIMP2, FANK1, EDARADD, DNAJC15, LRRC26, PPP1R14B, CARD9, DNAJC12, SLC16A9, SLC25A12, CBX4, CYP26A1, PNPLA3, C16orf90, RPS2, RBMS3, NEK2, TTLL3, PRXL2C, DNAI7, SPDYA,
JAML, PCF11, ELOA, TRIM24, RENBP, USP33, CLMB, SLC9A7, RASSF9, SFTPD, PTGIR, RBIS, NR4A2, RPL28, DEGS2, TRDN, SLC4A9, SLC29A1, KDM5D, PDE6B
